Organism: Homo sapiens
Source: Enrichr library Jensen COMPARTMENTS
Set type: proteins located in a subcellular compartment
Resource: http://compartments.jensenlab.org/

Genes (133):
APEH, TWF2, OPRL1, RRAGB, CPSF4, NKRF, SLC13A1, ATP5PO, NTSR1, DAND5, CA8, CYP4V2, SELENOS, FDXR, CHRDL1, CRYZ, GPT2, DLD, MAGEA3, PSTK, NNT, HAND2, KLK15, LDHA, SEPHS1,
GAPDH, GLDC, ESD, CTSC, UROD, TRU-TCA1, STX8, EEFSEC, AMHR2, MDH2, LARS2, CASK, PMS1, SEPSECS, TYRO3, SELENOP, GPX6, UBR5, KDM5D, UCHL3, SRL, NIT1, IDI2, MT1E, PEX11A,
PGD, HELB, DSPP, GRHPR, SLC4A1, YME1L1, THUMPD1, MOXD1, NEGR1, PIGP, CNTN6, SEPHS2, PHEX, CALR3, SELENOW, SCLY, HIVEP1, FES, HADH, SPDEF, TACSTD2, CTNNBL1, ASPN, APRT, ACAA1,
PMPCA, MEA1, DHX9, IGSF6, PDCL3, GPI, GPX2, FZD6, MDC1, TOX, PFN2, MT-CYB, HSD17B6, PRPF40B, TEAD2, NARS1, INF2, AVP, CD2BP2, HADHB, TCEA1, SNRNP40, ALDH5A1, HADHA, ENO3,
PNPLA6, TALDO1, DECR1, SDS, PNP, TRIM13, HIVEP2, PEG10, GPX3, SLC16A8, JMJD6, SHMT2, COASY, NR3C2, SUOX, PC, ADH5, NLRP12, PANK2, ACAA2, ACE, TIMM17A, ANXA4, ZBTB22, PDIA4,
FAHD1, MSX1, CAT, GPX5, TRIM31, BPI, NOC2L, SULT1E1

Gene set: Formate dehydrogenase complex
